Organism: Homo sapiens
Source: Rat Genome Database disease ontology annotations
Evidence codes: IAGP association of genotype and phenotype

Genes annotated directly (1):
- TPMT (thiopurine S-methyltransferase): IAGP from ClinVar; IAGP from OMIM; IAGP from ClinVar PMID:23400745; 1 more

Disease: poor metabolism of thiopurines 1
A poor metabolism of thiopurines that has material basis in homozygous or compound heterozygous mutation in the TPMT gene on chromosome 6p22.
Identifier: DOID:0061004
Synonyms: THPM1; TPMT-RELATED CONDITION
Parent terms: is a poor metabolism of thiopurines
